Set: increased pheochromocytoma incidence
Species: Mus musculus (genes given as human orthologs)
Database: Harmonizome dataset MPO Gene-Phenotype Associations
Description: greater than the expected number of a benign neoplasm derived from adrenal medullary cells, occurring in a specific population in a given time period; usually associated with hypertension (Mammalian Phenotype Ontology, MP_0002050)
Link: http://www.informatics.jax.org/searches/Phat.cgi?id=MP:0002050
Set type: phenotype
Association: gene-phenotype associations from phenotyping studies of knockout mice
Measurement: association by various assays depending on phenotype

Genes (8):
- NF1 (neurofibromin 1)
- MEN1 (menin 1)
- HMGN1 (high mobility group nucleosome binding domain 1)
- CDKN2C (cyclin dependent kinase inhibitor 2C)
- BRAF (B-Raf proto-oncogene, serine/threonine kinase)
- RB1 (RB transcriptional corepressor 1)
- DKC1 (dyskerin pseudouridine synthase 1)
- RET (ret proto-oncogene)
